Organism: Candida albicans SC5314
Source: Gene Ontology annotations
Aspect: biological process
Evidence codes: IMP mutant phenotype

Genes annotated directly (3):
- QDR2 (Qdr2p): acts upstream of or within, IMP PMID:24621232
- QDR3 (Qdr3p): acts upstream of or within, IMP PMID:24621232
- QDR1 (multidrug transporter): acts upstream of or within, IMP PMID:24621232

GO term: membrane raft assembly
The aggregation, arrangement and bonding together of a set of components to form a membrane raft, a small (10-200 nm), heterogeneous, highly dynamic, sterol- and sphingolipid-enriched membrane domains that compartmentalizes cellular processes.
Identifier: GO:0001765
Synonyms: lipid raft assembly
Parent terms: is a membrane raft organization; is a membrane assembly
